GTP binding (GO:0005525)
Saccharomyces cerevisiae, YeastEnrichr library GO Molecular Function 2018

Set type: genes annotated to a Gene Ontology molecular function

Genes (39):
ARF1, ARF2, ARF3, ARL1, BMS1, BUD4, CDC11, CDC12, CDC3, CDC42, CDC6, FOL2, FUN12, GCD11, GEM1, GTR2, MSS1, NOG1, RAS2, RBG1, RBG2, RHO1, RHO2, RHO3, RHO4,
RHO5, SEC4, SHS1, SKI7, SRP101, SRP102, TEF1, TEF2, TSR1, TUB1, TUB2, TUB3, TUB4, YLF2
